# sphingosine N-acyltransferase activity

Organism: Saccharomyces cerevisiae S288C
Source: Gene Ontology annotations
Aspect: molecular function
Evidence codes: IBA biological aspect of ancestor; IDA direct assay; IEA electronic annotation; IGI genetic interaction; IMP mutant phenotype; RCA reviewed computational analysis

Catalysis of the reaction: acyl-CoA + sphingosine = CoA + N-acylsphingosine.

Genes annotated directly (4):
- LAC1 (sphingosine N-acyltransferase LAC1): enables, IMP PMID:11387200; IMP PMID:11694577; IDA PMID:15692566; IEA; 1 more
- LAG1 (sphingosine N-acyltransferase LAG1): enables, IMP PMID:11387200; IMP PMID:11694577; IDA PMID:15692566; IEA; 1 more
- LIP1 (sphingosine N-acyltransferase subunit LIP1): contributes to, IMP PMID:15692566
- YPC1 (phytoceramidase): enables, IMP PMID:10702247; IGI with LAG1 PMID:11694577; IGI with LAC1 PMID:11694577

Complexes and other annotated entities (1):
- Acyl-CoA ceramide synthase complex: enables, IDA PMID:15692566; RCA (part of sphingolipid biosynthetic process; occurs in cytosol; has input very long-chain fatty acyl-CoA; has input phytosphingosine(1+); has output hydron)

Identifier: GO:0050291
Synonyms: ceramide synthase activity; dihydroceramide synthase activity
Parent terms: is a acyltransferase activity, transferring groups other than amino-acyl groups
